# SNARE complex

Organism: Rattus norvegicus
Source: Gene Ontology annotations
Aspect: cellular component
Evidence codes: IBA biological aspect of ancestor; IDA direct assay; IEA electronic annotation; ISO sequence orthology; ISS sequence or structural similarity; TAS traceable author statement

A protein complex involved in membrane fusion; a stable ternary complex consisting of a four-helix bundle, usually formed from one R-SNARE and three Q-SNAREs with an ionic layer sandwiched between hydrophobic layers. One well-characterized example is the neuronal SNARE complex formed of synaptobrevin 2, syntaxin 1a, and SNAP-25.

Genes annotated directly (36):
- Bet1 (Bet1 golgi vesicular membrane trafficking protein): part of, TAS PMID:12566453; IDA PMID:16735505; IBA
- Bloc1s6 (biogenesis of lysosomal organelles complex 1 subunit 6): colocalizes with, ISS
- Bnip1 (BCL2 interacting protein 1): part of, IDA PMID:18834646; ISS; IBA; IEA; 1 more
- Cplx1 (complexin 1): part of, IBA; IEA; ISO
- Cplx2 (complexin 2): part of, IDA PMID:11751907; IBA; IEA
- Doc2b (double C2 domain beta): colocalizes with, IDA PMID:18596155; IDA PMID:20150444
- Gosr2 (golgi SNAP receptor complex member 2): part of, IDA PMID:9349823; IBA
- Sec22b (SEC22 homolog B, vesicle trafficking protein): part of, IDA PMID:18834646; IBA
- Septin5 (septin 5): part of, IDA PMID:15355307
- Snap23 (synaptosome associated protein 23): part of, IDA PMID:10051443; IDA PMID:14993220; IDA PMID:19109692; IBA; 2 more
- Snap25 (synaptosome associated protein 25): part of, IDA PMID:16030255; IDA PMID:16598260; IDA PMID:23949442; ISO
- Snap29 (synaptosome associated protein 29): part of, ISS; IBA; ISO
- Snap47 (synaptosome associated protein 47): part of, IBA; ISO
- Snx4 (sorting nexin 4): part of, IBA; IEA; ISO
- Stx11 (syntaxin 11): part of, IBA; ISO
- Stx12 (syntaxin 12): part of, ISS; IBA; ISO
- Stx16 (syntaxin 16): part of, IEA; ISO
- Stx17 (syntaxin 17): part of, ISS; IBA; IEA; ISO
- Stx1a (syntaxin 1A): part of, IDA PMID:23663838; ISS; IBA; IEA; 1 more
- Stx3 (syntaxin 3): part of, IDA PMID:16598260; IDA PMID:19109692; IBA; IEA; 1 more
- Stx4 (syntaxin 4): part of, IDA PMID:10051443; IDA PMID:14993220; IDA PMID:19109692; IBA; 2 more
- Stx5 (syntaxin 5): part of, IDA PMID:16735505; IBA
- Stx6 (syntaxin 6): part of, IBA; IEA; ISO
- Stx7 (syntaxin 7): part of, IDA PMID:11786915; IDA PMID:15133481; IBA
- Stx8 (syntaxin 8): part of, IDA PMID:11786915; IDA PMID:15133481; IBA
- Syn2 (synapsin II): part of, ISO
- Syt1 (synaptotagmin 1): part of, IDA PMID:23663838
- Use1 (unconventional SNARE in the ER 1): part of, IDA PMID:18834646; IBA
- Vamp2 (vesicle-associated membrane protein 2): part of, IDA PMID:10051443; IDA PMID:16030255; IDA PMID:23663838; IDA PMID:23949442; 2 more
- Vamp3 (vesicle-associated membrane protein 3): part of, IDA PMID:10051443; IBA; ISO
- Vamp4 (vesicle-associated membrane protein 4): part of, ISO
- Vamp7 (vesicle-associated membrane protein 7): part of, IDA PMID:15133481; IDA PMID:16735505; IBA; ISO
- Vamp8 (vesicle-associated membrane protein 8): part of, IDA PMID:11786915; IDA PMID:19109692; IBA; IEA; 1 more
- Vti1a (vesicle transport through interaction with t-SNAREs 1A): part of, IDA PMID:10908612; IDA PMID:16735505; IBA
- Vti1b (vesicle transport through interaction with t-SNAREs 1B): part of, IDA PMID:15133481; IBA; IEA; ISO
- Ykt6 (YKT6 vesicular SNARE protein): part of, IDA PMID:16598260; IBA

Genes annotated directly: part of, IBA (9):
Bet1l, Cplx3, Cplx4, Gosr1, Stx18, Stx1b, Stx2, Vamp1, Vamp9

Shown not to apply (1):
- Stx11 : part of, ISO

Further genes annotated to more specific terms (2):
Napb, Napa

Identifier: GO:0031201
Parent terms: is a membrane protein complex; part of cytoplasm
Child terms with annotated genes: synaptobrevin 2-SNAP-25-syntaxin-1a-complexin I complex (4); synaptobrevin 2-SNAP-25-syntaxin-1a-complexin II complex (4); synaptobrevin 2-SNAP-25-syntaxin-1a complex (5)
